Organism: Mus musculus
Source: miEAA, miRWalk GO mature

microRNAs (20):
- mmu-miR-425-5p
- mmu-miR-758-3p
- mmu-miR-181a-5p
- mmu-miR-136-5p
- mmu-miR-96-5p
- mmu-miR-124-3p
- mmu-miR-31-5p
- mmu-miR-9-5p
- mmu-miR-149-5p
- mmu-miR-15a-5p
- mmu-miR-34b-5p
- mmu-miR-297a-5p
- mmu-miR-340-5p
- mmu-let-7b-5p
- mmu-miR-24-3p
- mmu-miR-190a-5p
- mmu-miR-324-3p
- mmu-miR-541-5p
- mmu-miR-362-5p
- mmu-miR-223-3p

microRNA set: GO0005200 structural constituent of cytoskeleton
